Metiamide Action Pathway
Rattus norvegicus, PathWhiz, Enrichment Map gene sets

Identifier: PW000712
Note: members projected from human orthologs

Genes (9):
- Atp4a (ATPase H+/K+ transporting subunit alpha)
- Atp4b (ATPase H+/K+ transporting subunit beta)
- Ca1 (carbonic anhydrase 1)
- Cckbr (cholecystokinin B receptor)
- Chrm3 (cholinergic receptor, muscarinic 3)
- Clic2 (CLIC family member 2)
- Gast (gastrin)
- Sst (somatostatin)
- Sstr4 (somatostatin receptor 4)
